# Venous Insufficiency

Organism: Homo sapiens
Source: Enrichr library GeDiPNet 2023
Set type: genes associated with a disease
Resource: http://gedipnet.bicnirrh.res.in/

Genes (14):
- AGGF1 (angiogenic factor with G-patch and FHA domains 1)
- ATP7A (ATPase copper transporting alpha)
- COL1A1 (collagen type I alpha 1 chain)
- COL5A1 (collagen type V alpha 1 chain)
- COL5A2 (collagen type V alpha 2 chain)
- EFEMP1 (EGF-like fibulin extracellular matrix protein 1)
- GNAQ (G protein subunit alpha q)
- KCNH8 (potassium voltage-gated channel subfamily H member 8)
- NDP (norrin cystine knot growth factor NDP)
- PROC (protein C, inactivator of coagulation factors Va and VIIIa)
- PROS1 (protein S)
- PTEN (phosphatase and tensin homolog)
- SKAP2 (src kinase associated phosphoprotein 2)
- SMOC1 (SPARC related modular calcium binding 1)
